GO term: metanephric mesenchyme morphogenesis
Species: Canis lupus familiaris
Database: Gene Ontology annotations
Description: The process in which the anatomical structures of a metanephric mesenchymal tissue are generated and organized. Metanephric mesenchyme is the tissue made up of loosely connected mesenchymal cells in the metanephros.
Identifier: GO:0072133
Parent terms: is a kidney mesenchyme morphogenesis; part of metanephric mesenchyme development
Child terms with annotated genes: metanephric cap morphogenesis (1)
Aspect: biological process
Evidence codes: IEA electronic annotation

Genes annotated directly (3):
- BMP7 (bone morphogenetic protein 7): involved in, IEA
- SMAD4 (SMAD family member 4): involved in, IEA
- OSR1 (odd-skipped related transcription factor 1): involved in, IEA
